microRNA set: negative regulation of ion transmembrane transporter activity (GO:0032413)
Species: Mus musculus
Database: miEAA, GO Annotations indirect mature

microRNAs (1):
- mmu-miR-122-5p
